Organism: Homo sapiens
Source: Harmonizome dataset HMDB Metabolites of Enzymes
Set type: metabolite
Association: protein-metabolite associations by manual literature curation
Measurement: association by literature curation

Genes (34):
PNPLA3 LIPF PNLIPRP2 APOE APOA4 LIPE PNLIP CPT1B APOA5 LPL DGAT1 CEL P4HB MOGAT1 MTTP MGLL LIPC CPT1A PLB1 PNLIPRP1 LIPA SLC27A1 APOC3 CETP APOB
PNPLA4 LIPG CPT2 MOGAT2 CES1 APOA1 CD36 DGAT2 MOGAT3

Gene set: TG(14:1(9Z)/22:2(13Z,16Z)/18:4(6Z,9Z,12Z,15Z))
Link: http://www.hmdb.ca/metabolites/HMDB48201
